oligodendrocyte cell fate specification
Canis lupus familiaris, Gene Ontology annotations

The process in which a cell becomes capable of differentiating autonomously into an oligodendrocyte in an environment that is neutral with respect to the developmental pathway. Upon specification, the cell fate can be reversed.

Identifier: GO:0021778
Parent terms: is a glial cell fate specification; part of oligodendrocyte cell fate commitment
Aspect: biological process
Evidence codes: IEA electronic annotation

Genes annotated directly (1):
- OLIG2 (oligodendrocyte transcription factor 2): involved in, IEA
